Organism: Homo sapiens
Source: GTRD 20.06 (part 8 of 8)
Method: at least one ChIP-seq meta-cluster of the factor in the promoter, -1000 to +100 bp from the transcription start site

Bound genes, continued:
TMEM9B, PGBD1, RNU6-1337P, AC112236.2, FOCAD-AS1, TUBA3FP, JAKMIP1-DT, CHST1, BDNF, AC092675.1, HIP1, FAM76A, RNU6-115P, SRRM3, EDN2, ENSG00000279430, ZFP37, CPNE3, KPNA4, ASB8, FAM32A, AL354919.2, LINC01559, TRIM27, ZNF514,
ENSG00000187534, AL360268.1, LTO1, ENSG00000249669, TMOD3, PEX11B, ENSG00000263020, AC005180.1, HAUS8, TRPM4, PFKFB4, AC126763.1, AAGAB, QTRT2, CEP295NL, ALDH1L2, RSRP1, RPS19, ZNF833P, MIR8059, GFPT2, TOX, NXPH3, SLC5A2, RASA3,
H2BC11, ANGPTL2, TMEM41B, ATP8A1, UBE2E2, MYL5, KCND2, ZNF670-ZNF695, ZNF18, POLI, LOC100129923, DNAJC8, AL133342.1, SNW1, STK40, AKR1C1, ICA1, FIGNL1, EMC8, FLT3, NIPSNAP3A, GDE1, ENSG00000231070, LIMD2, ACAD9,
SLC39A6, TAFA1, LIME1, ENSG00000255104, GSN-AS1, CYRIB, TNFAIP3, SMC3, TSEN34, ADAM11, MEF2D, ENSG00000256098, KLHL8, SLC51B, ENSG00000260899, SERINC4, STMN1, FAM222A-AS1, LBH, ZNF511-PRAP1, NUP93, MB21D2, ENSG00000248942, KANK1-AS1, STAG3,
AL590714.1, COG4, RIOX2, EVI5L, B3GNT3, DDOST, NACA, KCNH1, CALM3, CDC50A, NKX2-8, TNFRSF10D, ST3GAL3, SKAP1, MIR5699, MAN2A2, AKIRIN1, EXTL3, MISP, AL512791.1, LINC02193, MTO1, PBX3, HIST2H2AA3, XPOT,
IFT70B, FITM2, MAT1A, KLHL32, HSPA1B, S100A16, CSF2, NSD3, ZBTB3, SLC22A17, MBNL1, TDRKH, TASOR, FAM20C, LURAP1L, L1CAM, IRAK4, SEMA4D, TNFRSF11B, LOC124900329, AC118754.2, MIR4659B, FSCN1, TP53TG5, AL139384.2,
KLK1, MIR4472-2, CHPT1, CFAP58-DT, AC011374.2, WDR12, YPEL1, KLHDC4, ENSG00000256282, RFC5, CHEK1, AIMP1, KTN1, CREB3L3, ENSG00000278905, ENSG00000275645, EZR, CELF1, ASCC2, AC016405.2, CCDC169, NRARP, ENSG00000228323, AC018511.2, SNHG5,
ATP13A2, PDAP1, HSD52, AL359706.1, FAM131B-AS2, TTC29, NEO1, KCNC1, ARHGAP15, LRRC28, RTL8C, AL158835.2, RBKS, PLP2, LOC124902100, SNORA17B, GRK1, STK25, COL1A1, ENSG00000224786, NEURL1B, PRUNE2, NDUFS1, PSME3IP1, APPL2,
SLC5A3, TUSC1, CCT3, SNX17, AC074183.1, MT-TC, STIM1-AS1, RNU6-695P, ATP5IF1, FGFR1, ATIC, TONSL, AQP11, DGKK, CDCA5, PLBD2, ZCWPW1, EXOC3, MYL6B, SORT1, SRSF6, ENSG00000274922, AC128687.2, ENSG00000262681, MYORG,
SLC71A1, ENSG00000231916, RNU7-27P, TMEM245, ENSG00000261054, CLCN1, AZGP1, ZNF674-AS1, ENSG00000282527, ASB15-AS1, ENSG00000259424, ENSG00000248807, CZIB, ATP5MC1, SNRNP40, RSPO2, SLC30A6, HDAC2, UCKL1, RPL24, THAP3, ANKRD34A, ENSG00000272367, AL450468.2, FTL,
NSUN5, PURA, ENSG00000268230, EPN2, SLC17A2, UBE2Q2P2, IFI6, MGA, N4BP3, ITPR2, AL589923.1, SPN, ENSG00000276992, ZFP3-DT, OSBPL7, CLOCK, ZNF646, DYNC1LI2-DT, TMEM44, BICC1, COL28A1, BCCIP, TMEM258, POLR3K, LOC613206,
CNOT6, GOLGA5, H2AC17, NAA80, UROD, PHGDH, MATR3, CLCN4, ACTL6A, OR5AL1, ENSG00000214533, SMG9, DENR, UBA6-DT, ENSG00000249599, TMEM94, OPLAH, TSFM, TNFRSF11A, PNKP, RABEPK, GRPR, DAG1, ENSG00000271857, CPOX,
USP14, ZNF324B, ENSG00000214546, TRIM59-IFT80, AC005823.2, DOP1B, WIPF1, AL356652.1, RPL4, H3C11, UBE2R2, CTU1, IFITM2, UTP23, GTF3C5, C2orf68, DCP2, AC015726.1, ECE1, DCBLD1, LGI1, CUL4B, RNA5SP152, LARGE2, EIF4EBP2,
DHH-AS1, KTN1-AS1, TULP4, RPS28, ZDHHC4, MIR5694, WDR35-DT, LRRC42, TAF1C, NRN1L, NCAPD3, MIR7156, ENSG00000271526, GGA2, FRMD6, ACOXL, ENSG00000238287, OTUD6B-AS1, MIR7973-1, ARHGAP25, GORAB-AS1, FAM174B, ZNF503-AS1, AC017100.1, PIP5K1B,
FLRT3, HOXA6, AC015819.1, LOC100271832, PTGS2, TMEM160, LOC124900557, H3P11, PMS2, MGAM2, MICOS13, SLC66A3, LINC02831, ZNF574, RNF166, AC093732.1, TTLL7, DUTP3, SCNN1B, LOC100128770, AC063947.1, SIX5, ENKUR, SPINK7, DUS2,
SAT2, MSMO1, LIPT2-AS1, AC011815.1, MAP3K6, MGMT, TFAM, CA8, RIT1, AANAT, UST, ZNF747, UBE2E3, MFAP3, FCF1, MEFV, SMARCE1, TMPRSS11F, ENSG00000261423, MMP16, MYH9-DT, NOMO1, MEF2C, PLEK2, BUB1,
SNORD13P3, SCAP, CORO7-PAM16, CFAP107, DAZAP1, RNASE3, TLE6, LRATD2, SNX12, PIGO-AS1, DNAAF2, AC023394.2, RAC3, TMEM65, GNAI1, ENSG00000231770, MIR1538, RPL37AP9, ARLN, ENSG00000282728, ELN-AS1, TC2N, ENSG00000186493, DYNC1I2, PCBD2,
NAA30, MIR549A, ENSG00000275693, LINC01549, EOLA2-DT, CHDH, CD164L2, GON7, FCHSD1, COL4A2, PTTG1P2, SNRNP27, AC006299.1, SLC25A48, LRIG2, FANK1, CYSTM1, FASTKD3, EED, PIK3C3, SNORA38, TAS1R1, ENSG00000255513, ENSG00000255899, CFAP65-AS1,
GGCTP1, GAREM2, KLRG1, LOC101927687, AC242842.1, PDE8B, LRRFIP1, ENSG00000237276, SRSF5, ENSG00000237163, TFF2, RPS24, TNIP1, VAV1, ITM2A, CSE1L-DT, PDXDC1, ABCA7, AL031289.1, AC005606.1, LINC02429, PUM1, TCEA2, NRDE2, ARAP3,
LRRC37A11P, MRPS18B, AC005921.2, Z93930.3, SSTR5-AS1, MAGIX, RAB32, DCK, ZNF555, TBC1D3P1-DHX40P1, AC138207.4, PGGT1B, KPNA5, H3C10, PET100, MCF2L2, AC011005.4, TOMM40, TBC1D16, OPA1, AL352984.1, TMEM191A, AC073657.1, TMED3, FLNB-AS1,
NQO1-DT, SLC12A9, ENSG00000260156, PRXL2B, WDR13, PIPOX, CREB3L4, SACK1B, BBS7, H4C1, SDCBP2-AS1, SMAD3-AS1, ENSG00000254811, ZNF385A, SELENBP1, RAB8B, TBC1D24, LACTB2-AS1, H2BC13, TSC22D1-AS1, CATSPERG, ZNF219, JAK2, LINC01485, LOC107986277,
FHL1P1, ZNF263, KMT5C, GPR3, RAD23B, AC083843.2, TXLNA, ARL11, ANKRD13D, SH3GL2, EPC1-AS1, SYN3, HS6ST1, S100P, ENSG00000256100, THSD7A, ZNF93, CLCF1, SLC31A2, SNX10, KCTD7, URM1, NAA50, SERTAD4, ENSG00000272068,
TNKS, RPL21P133, UFM1, FBXO8, DTNA, AL157904.1, RAD51, WTAP, ZNF516-DT, ENSG00000258384, RNA5SP456, VAX2, LRRC31, TRMU, SNAI3-AS1, PALD1, CROT, PSME2P3, TCTN1, IFNWP19, TMCO2, ENSG00000245059, RAB20, CA4, RIMOC1,
CNTNAP4, ENSG00000111850, ENSG00000277502, RNA5SP111, FGL2, ENSG00000235338, AC009148.1, C5AR1, NUMA1, AC007686.3, MYO15A, VPS18, RN7SL546P, ENSG00000276470, KCNG3, SLC39A9, ENSG00000197582, ZEB2-AS1, GLIPR1L2, MIR3688-1, PRKAR1A, XRRA1, FCHO2, CD72, CYP51A1,
RGS9BP, LINC01589, LOC101928565, U8, ENSG00000223653, TMEM53, ENSG00000267334, LINC01931, AC125603.3, UBXN2B, KRT80, TMEM272, FAM43A, ENGASE, ZNF37A, RTEL1, U2AF2, HK2-DT, RRAD, GCSAML, AC093152.1, SECISBP2, ATP1A3, NEK5, KCNK4-CATSPERZ,
LOC124903670, BLNK, FSD1L, CD163L1, SOCS1, ZNF33A, SKA1, SEC14L2, ZBTB48, DONSON, CARHSP1-DT, ENSG00000237265, RTN3, MIR200A, ENSG00000257847, SDCBP, ADAMTS3, LOC124904795, ENPP7P8, PRKAB1, MITD1, NUTM2B-AS1, ICMT, RN7SL519P, ENSG00000279988,
KBTBD6, CCN2, ZNF608, ENSG00000250622, GDPD4, ENSG00000224407, LOC101927572, AL356481.3, TRAM1, SMIM12, ENSG00000264070, RNU5E-6P, CYP26A1, ENSG00000274769, GCAWKR, PKHD1L1, DPF1, ENSG00000255949, GMIP, ENSG00000259316, SAXO6, IFT22, KCNB2, TGFB1I1, MARS2,
TAS2R9, CCDC196, ENSG00000225613, FUBP3, AATBC, GAS7, YBX2, DYNLRB2, CYP2S1, AL121906.1, SPDYC, C19orf33, EDC3, EXOG, ENSG00000258048, ENSG00000228293, ZNF19, CDC37L1, AL358176.4, ADM, ZBTB16, KRT8P12, MTHFR, NASP, ARHGAP9,
AC007679.1, PADI4, PTK6, GRAMD1A, RNVU1-22, ENSG00000261553, TSC22D2, PHLDA1, DNAAF3, CCDC62, SGPP2, LINC02572, LINC01780, AP3D1, SIPA1L3, AC013248.1, LMBR1, GLS2, ENSG00000233780, GPR34, CDC42SE1, ENSG00000276141, TMEM95, TGIF1, SRGAP1,
ENSG00000280326, FBXO33, SNORD48, SCRN2, ENSG00000226054, LINC02002, LINC01787, ZSCAN20, CCDC74A, NKD1, GPER1, AC020558.1, SFT2D3, TJP1, DENND1C, LATS1, M1AP, STX1B, Z93241.1, ADAMTS6, ENSG00000258285, RNU6-2, LINC02868, LZTS1, KLK6,
CDK5R2, NUP210, TCAIM, PPT2-EGFL8, LDB2, SNORD118, SPON2, FGF7, GAA, HSF2, NCKIPSD, PMS2P3, CPSF3, SLC29A2, MAPK15, LITATS1, DOC2A, OR1G1, GABRE, AC097372.1, IL22RA1, ARHGAP31-AS1, ENSG00000250900, ARL4D, MFSD2B,
TMX1, SSH3, GALNT1, ZMYM1, FAM131B, EIF2S3, ENSG00000251161, CCNT2, AC118653.1, BAD, CDC25A, TRAK2, NRSN2, AC092295.1, PPP2R2A, DMKN, STX5-DT, UBA7, SET, MAN1A2, FAM169BP, C17orf107, ENSG00000251396, MRPS9-AS2, LRRC39,
REX1BD, MAP2K2, PRAG1, MANBA, NKAIN2, SNORD58A, DSCC1, MIXL1, SNRNP48, LOC101927344, PTPRJ, KCNAB2, EPHB1, ENSG00000267598, ENSG00000258595, TCEANC, SLC12A6, CHGB, RPS15AP29, AP002807.1, IRX4, CABP1-DT, AC097358.2, RBBP5, TLX2,
TTC41P, RERE, LINC01503, ENSG00000271200, TDRD10, SPPL3, ENSG00000275198, RPL37P14, AP002478.2, LOC124902727, EXOSC8, BTK, ANKRD53, DKFZP434A062, PDPK1, ENSG00000232412, CORO2B, FBXO34, TMEM248, DGLUCY, RPL23AP10, LMBR1L, SENP6, HPS3, NPAT,
STK33, AC004771.3, RHEX, PAWR, AC007029.1, ENSG00000269139, NAT1, ZBTB47, AC126696.1, WLS, PLA2G15, IDH3B, MIAT, PDPR2P, LINC01451, ENSG00000204709, AOAH, ZSWIM4, AC068831.6, PMS1, PTGR3, ENSG00000224167, LINC03064, SMARCA5, MIR6124,
RNU6-1281P, TOPBP1, RAVER1, ENSG00000274579, ECE2, VPS54, NEUROG1, GOT1-DT, AC243829.1, UHRF1, BCORL1, TBPL1, ANXA4, ENO1, CORIN-AS1, BCL2L11, TSPAN13, IQGAP3, YIPF4, LOC105371956, ENSG00000264813, ENSG00000223804, ENSG00000220949, TMEM39A, KATNAL1,
SNHG31, NCF2, PABIR3, THYN1, GLP1R, TRIOBP, GATC, NUDT12, RPUSD1, CPEB1, ENSG00000270604, CDIN1, ZBTB4, NOX1, TTC14-DT, AC012645.4, HRH3, NEXN, SORBS1, SP5, CNIH3-AS2, COL8A2, LHX2, KCTD8, FOXRED1,
RNF31, NUP98, PELATON, MAGI2, C10orf95-AS1, CRIM1, MEAK7, LOC105374041, CYB561D2, HMCN1, FAM81A, AC004233.1, CUX1, ORC2, ENSG00000239445, POMT1, TRIM29, AL390294.1, STING1, ENSG00000255823, ENSG00000243085, SULF1, ALG6, SLC26A9, BYSL,
CSAG1, ENSG00000279384, EGF, SMIM5, MXI1, ADAMTS2, ATP6V1FP1, SPEN, AC005224.1, FLNC-AS1, WDR33, PGF, USP46-DT, RPL17P36, MEA1, LRRC9, ENSG00000260992, BCO2, ENSG00000279976, HNRNPLL, ZNF76, ENSG00000283627, ENSG00000272259, MAST2, CCP110,
JAGN1, AC114956.1, TOE1, ENSG00000231991, FKBP11, ATXN1L, AC074327.1, ALKBH6, AC093620.1, ECI2, HLA-V, ARL6IP1, NAPG, BAZ2A, ZNF519, EHBP1, LMNTD1, MIDEAS, PRRX1, MIS18BP1, NOTCH1, AL138885.2, CHST7, ENSG00000240875, POLR3E,
CENPA, WASHC3, MTRF1L, ENSG00000231424, RNA5SP21, SP6, CYP2C8, GPALPP1, NCKAP1, RPL10L, MIR5684, VCPIP1, ENSG00000269590, CNTFR, VWCE, ZSCAN10, STPG3-AS1, FAM3D, AL162713.1, RMDN3, EPC2, ENSG00000225138, MYBL1, AP001267.2, ICE2,
MAP2K5-DT, ENSG00000267321, DDX55, DACT3, OTUD6B, AC009088.3, FASN, DNAJC9-AS1, TAB2, MRPL3, REXO2, AL356309.2, H4C3, ADAMTS19, MYCBPAP, LMO3, CA11, AC068385.1, ENSG00000248015, AC084262.1, EZR-AS1, PIK3CDP1, OGFOD3, ENSG00000225911, ENSG00000234388,
RP1, ENSG00000272801, ZFHX3, LRRC56, SERHL2, FZD5, GSR, LINC03022, VPS26B, PCSK1, ENSG00000249786, NDUFV3, HEATR5A-DT, LRRIQ1, TRAV14DV4, AC111182.1, ABCD1, CEP83-DT, MIR4422HG, ENSG00000280575, TTC39A, ENSG00000283108, SNHG19, ZNF138, LOC105379327,
TLE1-DT, LOC101929408, ATXN1, PRDM1, CDK2AP2, STARD13-AS, ZG16B, SELENOW, FUCA2, ENSG00000280303, TTLL10, ENSG00000235847, ENSG00000274154, PDIA4, LINC00479, FRG1, PRANCR, RN7SKP12, ACBD5, BCAP29, CHN1, DDHD1, SAFB2, XIST, ADRB1,
ENSG00000269026, ZNHIT1, RRP36, AQP1, ENSG00000270562, MOB1B, CSRNP1, LPCAT2, TFAP2B, AC136424.2, MBLAC1, SLC25A43, LINC01923, RNF212, ACOX2, RUNDC3B, ATR, ENSG00000215492, ENSG00000237557, LOC124902453, EIF2D, FHL2, PRSS56, ZNF251, COPS7A,
ENSG00000226133, FAS, IGDCC4, PYCR2, PRKAR2B, SNORA18, FXYD6-FXYD2, ENSG00000262294, GINM1, ENSG00000270982, RGL3, ENSG00000263709, CEACAM16-AS1, GNAL, SERGEF, ARL13B, AC009097.2, SNHG15, DDX19A-DT, RAB3D, AC008622.2, CATSPERE, GOLGA4-AS1, LAMA5, ZNF587B,
RNVU1-2, AC069307.1, ZBTB1, AC034238.2, ENSG00000227671, GZF1, SQOR, PDCD6IP, EMID1, ZNF444, TRAPPC1, BEND6, PIM3, TTLL6, MCEE, INTS5, LYZ, AC145207.2, SLC25A21, IGSF9B, MINPP1, TPI1P2, PUS1, FGD3, SGPP1,
FSTL3, ZNF737, AL162385.2, TSPAN5, H2BC20P, HAUS4, ENSG00000226324, ENSG00000254197, CMC2, PTBP3, MRFAP1L2, ENSG00000250629, GEN1, RAP2C, LINC02611, BCAS1, GOLGA7, ENSG00000219993, ZNF37BP, AC104532.2, COL5A1, C1orf35, LOC124903629, DEPP1, CCNG2,
DMXL2, VKORC1L1, CENPU, NPLOC4, ENSG00000276958, IQCH, AC015912.1, ENSG00000225521, ADARB2-AS1, LINC01895, LYN, SLC30A2, SETDB2, GABRQ, EPHX1, BIRC6, ENSG00000215380, SCOC, PANK4, YWHAB, PSMD1, C1orf74, MOCS2-DT, CPT1B, OIP5,
KCMF1, SPAAR, DNAI7, RASGRF1, MUL1, ENSG00000271380, ENSG00000202099, TEX10, HAUS6, FAM247B, KRT7, ENSG00000270136, SPAST, ANKRD20A5P, ENSG00000267778, NUDT14, RNU1-108P, AC107909.2, SLC12A7, LRRC46, RNVU1-27, PLEKHD1, TSPAN18-AS1, ENSG00000280607, FAT1,
SPCS2, INPPL1, ENSG00000280217, LITAF, DSG1-AS1, AL137027.1, ST8SIA4, CERS4, AL627171.1, MYL12-AS1, COG8, PSMC3IP, ZNF28, CPE, ENSG00000279689, PLSCR3, KCNE4, ENSG00000281641, MORC4, ENSG00000262691, ENSG00000279253, MT1A, ENSG00000202360, FNBP1, AMIGO2,
ALDH3A1, ARHGEF12, IFNAR2-IL10RB, ERICH6, ATAD3C, ENSG00000262818, NOVA2, RGS11, AVEN, NLRP2, ENSG00000254348, TACO1, DOK1, ENSG00000279329, ZNF320, PTGR1, RBM12B, TMEM158, ENSG00000234784, ING5, ARHGAP44, AL138831.2, OTULIN, SWI5, SEPTIN1,
ENSG00000215146, HCLS1, SKIC2, ITM2B, CASC11, VGLL2, LAPTM4B, LOC124902769, MTCL2, ENSG00000230124, PPIF, LOC102723701, PDE4D, CLIP1, DRG2, SLC35A4, RAB4A, CXCL6, RB1CC1, CYTH2, GAU1, ENSG00000206828, HOXA10-HOXA9, LRRC75A, ZFP41,
PKMYT1, AC100801.1, DNPH1, RAPGEF1, RILP, YIPF5, REXO4, ERCC6L, AMZ2, TEN1-CDK3, IFNLR1, ZFP64, PSD4, ZNF675, KDSR, RPAP1, BANP, LCMT1, LINC01353, LRFN3, TMEM87A, PPM1J, NAGPA-AS1, CREBRF, RPS9,
CDKL2, MAGEH1, AP000424.2, MTF2, LTK, CARD8, OXA1L-DT, CCDC175, FAM227B, PIP4P2, ZC3H11A, LOC101927557, LINC01278, KCTD11, ENSG00000256742, TOX3, ENSG00000215440, AC084809.1, GIT1, TNFAIP2, ENSG00000230024, GATA6-AS1, ENSG00000230337, LINC03065, GRIN1,
RNA5SP19, ZEB2, FJX1, NOX5, LOC124904546, NDUFA10, AC135048.3, RNU4ATAC18P, ITPRID2, PRAME, ANKRD39, RFX4, SLC6A4, TSPAN10, KIRREL3-AS3, KLHDC9, CASTOR3P, RBM18, ATF2, ERCC5, SNHG20, NFKBIZ, INPP1, CHRNB1, F11-AS1,
ENSG00000283219, ENSG00000226822, ZNF287, XKR4, HTR7P1, CFLAR-AS1, BOLL, MAP4K3-DT, AOX1, PIERCE2, C1GALT1C1, HOXB5, ADAM10, TTC24, AL139807.1, TRPV3, AL355490.2, MRPL16, FAM66C, EGR2, RBM33-DT, FAM114A1, SMYD3, KCNF1, AC127521.1,
RPL32P3, FAM86MP, AMN1, IFT20, RNU6-807P, THAP4, ASXL1, INHBA, SUSD6, SMAP2, LARP6, NUDT17, ECH1, BST1, SLC7A7, POU6F2, WASHC4, SERPINB9, ZNF277, RYR2, ENSG00000228590, AC099524.1, RCOR3, CSNK1E, MIR3142HG,
ENSG00000238123, ENSG00000234775, MIR4521, NDUFA5P7, CHTF18, PTPMT1, DPY19L3, ETFB, MIR3913-1, ENO1-AS1, TCF3, HEATR3, SUFU, SLC25A16, HOPX, KHDRBS3, STAG1, CCDC140, SNORD55, AUP1, GALNT18, AMIGO3, UNKL-AS1, OR4F13P, CC2D1B,
IP6K3, LSG1, ENSG00000258072, ACYP1, ENSG00000261002, ZNF133, TOB1, ST3GAL6, ENSG00000227028, RNU2-37P, AC022201.2, TGFB3, AL161421.1, NICOL1, ENSG00000243498, ZNF512, HPS1, C1QTNF6, RHNO1, MPZL2, ZNF211, ZGPAT, ANKRD12, LINC03013, PACRGL,
BCAS3, NCEH1, GBA2, THUMPD3-AS1, ZNF17, ENSG00000280187, DPYSL2, ENSG00000272639, CDC42EP3, DYNC2H1, HSCB, CDCA7, ARID3A, AK6, SLC25A17, PRKCA, ZNF768, EAF1, ANKRD42-DT, OCRL, GPHRB, MED8, OSBP, LOC105372988, SLC9A3,
ENSG00000283635, PLAC9P1, DROSHA, AGAP2-AS1, TMEM236, DIAPH1-AS1, SHISA5, DAPL1, MT1E, INTS15, GSTA4, LINC01890, LGALSL, MACO1, MCAM, ENSG00000254553, PIP4K2B, COX4I1, EEF1B2, RTN4IP1, FHOD3, TPPP, LOC105372558, LINC02950, SNX22,
PCNX2, RPL36, MYCBP, ZNF77, EEF2, CNN3, ENSG00000229334, RPL39, MECR, SLC26A11, RRM2, ENSG00000234928, RXFP4, ENSG00000235944, PCNT, KIF12, AL162311.3, ASIC3, ENSG00000252291, SF3B1, MTCH1, LENEP, ENSG00000218027, C11orf71, SLK,
ENSG00000218274, TRMT112, SLC22A4, FHIP1A-DT, ICA1L, ENSG00000258999, NDUFAF5, NAT10, TRIM33, ENSG00000259270, MTMR9LP, ENSG00000247199, MIR3195, IGHV1-24, AC136618.1, TLCD2, PPM1K, CALHM3, AC087235.2, ADGRL1-AS1, SLC17A4, ENSG00000279348, RNF126, UCP2, FGF18,
CALD1, TYW5, AF233439.2, RELT, GCA, DGAT1, SERPINB6, PHRF1, S1PR1, HS2ST1, ADCY4, EIF3H, NR1H3, CCDC15, PIP4K2A, SPTBN5, ENSG00000259405, ROBO3, ENSG00000225506, ENSG00000235501, ENSG00000250546, LOC127814295, SRP54, ENSG00000254706, WDR4,
SCAF8, RABL2B, ENSG00000255401, JPX, WT1-AS, ENSG00000261420, ENSG00000233038, SIGIRR, DMRT2, SH3D19, SLC52A2, CNOT10, AC009486.1, ENSG00000254860, RAET1E, NHERF2, SYN2, CRLF1, LINC01605, ZNF669, TMEFF1, CKS2, CNNM2, LDB1, CARNMT1,
ILRUN-AS1, BTG2-DT, AC084346.1, ENSG00000245958, ENSG00000225675, KC877982.1, PPP1R13L, AL355076.2, FAHD2A, AC003991.1, PLA2G4A, AMN1-AS1, IDS, EEF1AKMT1, BAIAP2-DT, ENSG00000267002, TMEM109, SHISA4, AP001486.2, CD99L2, ADAM17, ADGRA3, STT3A-AS1, AC104521.1, PSPC1,
TCOF1, AL021393.1, CACNA2D1, CTSH, SYVN1, PDGFC, MESP2, C17orf114, NKAIN4, LINGO2, NAF1, PRODHLP, AGAP1-IT1, ENSG00000279361, AC026770.1, RN7SL108P, SFT2D1, ENSG00000258689, ZNF224, ENSG00000257531, UBXN1, ENSG00000280129, WDR89, Metazoa_SRP, ENSG00000226314,
TMEM179, RNU6-466P, CROCCP3, SLCO3A1, WDR72, DDA1, ENSG00000268510, CAPN8, GPR17, ENSG00000270394, TCF4, LOC101928844, TMEM184B-AS1, PORCN-DT, LINC00910, NDRG1, PXK, TBC1D14, KCNG4, C1orf210, IMPA2, OSGEP, DIRAS2, FGD4, SNORD26,
AKT2, FERRY3, ENSG00000217801, HIF1A, MISFA, SNORD104, AC003965.2, EIF3E, DNAJC3-DT, ENSG00000227543, KRTAP5-AS1, HCG25, DIP2B, ZNF227, ENSG00000282950, SCN4B, ENSG00000260910, CCDC3, SENP3, TOP2B, MGAT4B, ENSG00000259353, TMEM43, JKAMP, IRF2BPL,
HADH, C17orf67, MYH14, ESPN, OSMR, MCM8-AS1, CD109, DHX58, MIR375, MCRIP1, PITHD1, HENMT1, PDSS1, TMEM171, MYEF2, MKLN1-AS, ENSG00000253111, ENSG00000234494, ENSG00000253072, PIK3C2A, PTPRO, TNFRSF10A, AC116351.2, AIDA, SIGLEC9,
PPP2R5B, GMPPB, ABL2, ATP1B3, TRAV8-3, MAP3K10, NME5, RASSF1-AS1, TUBB, RPL15, RNU4-41P, CIB2, CASP2, SNX5, MATN1-AS1, ENSG00000266202, RAB29, FDFT1, NCOA2, H2BC17, LOC124900188, POGLUT2, LOC105372480, RALBP1, GARS1,
CCDC192, SHOX2, MIR5687, AC134682.1, AC025442.1, CDRT15P3, AFMID, ENSG00000264589, MARF1, SLC25A39, CCSAP, SEC24D, MARK2, SELENOT, ARPC4-TTLL3, GAS6-DT, ATP7B, RNU7-7P, OAZ1, ARSA, RTF1, TRIM66, AC010487.3, NT5DC2, CEP97,
KLC2, ANKRD18B, IL17RE, CEP131, ZNF485, AC104984.1, BRICD5, AL021578.1, SMARCA2, ENSG00000270549, EXOSC4, LOC102724087, PHKA2, DUT, NUP50-DT, SP100, AFG2B, ESRRA, RNU6-170P, ASH2L, AC004080.4, ENSG00000242366, CEP85, ENSG00000257355, ZNF91,
HECTD3, SNORD28, ENSG00000279845, LSS, AL157400.5, SHF, LINC01676, DIAPH1, ZFYVE26, SNORD15A, CARF, IFRD1, PBXIP1, AC087749.2, ENSG00000229666, AP003174.1, MORC2, CSH2, ESRP2, ENSG00000260104, FAM229A, AC004895.1, LMF2, DHRS12, NEK2-DT,
PAAF1, ISL1, ENSG00000181395, ENSG00000277694, RRAS, ATCAY, ATP5PF, ENSG00000258653, PIAS1, DMD, TOP3B, FGFR3, AC007656.2, C1orf198, ENSG00000258082, KRTAP24-1, TAPBPL, ENSG00000258325, ENPP3, GPX2, KIF2A, RN7SL4P, SH3GLB1, AC015726.2, FAM86KP,
NEDD8, PPP1R3F, LOC124900886, ENSG00000204188, ETFBKMT, ABCC10, UTP15, LOC105374655, IGLV3-9, CAB39, MAP4K1-AS1, HEATR6, PVT1, GOLGA2, COQ5, IFI27L2, CAB39L, ZFP2, LINC02251, BCRP2, ENSG00000237550, EZH2, PLS1, ENSG00000253543, LSM14B,
PPP2CB, HMGCL, ENSG00000223745, ITGA2, SCN5A, HSD17B1, GHRL, RNU6-768P, LOC283299, AL034546.1, PIK3R1, H1-3, EXTL1, PRPF18, TPPP3, METTL17, AL358790.1, CCDC116, RNU6-1201P, C1orf50, ZHX1, ZBED11, ENSG00000164053, HERC4, S100A2,
SLC17A7, DCLK2, FAM241B, SAV1, RN7SL2, ENSG00000230866, AC015923.1, PAIP1, MIR193A, APMAP, RHBDD3, BISPR, ENSG00000232654, RNF138, RARS2, ASPA, DUSP28, PAPSS2, TCF7L1, LINC01569, ENSG00000273004, ADO, NOVA1, PRPF40B, IRF5,
ENSG00000276685, DNAJA1, GATAD1, PARP6, KANSL3, NR4A1, KIAA1586, NFIB-AS1, ENSG00000271509, ARPP19, RNU6-243P, NDST2, IGSF1, F5, ENSG00000249421, MAF, LINC00629, PCGF5, RAB11AP2, LOC100130587, PRKCQ-AS1, NTAN1P3, AC027277.2, BTBD2, AC006974.2,
FBXL14, RASSF3, MFSD1, ENSG00000281311, EVI2B, FBXO41, GMFB, PAK6-AS1, SYNCRIP, SRRM1, HIST1H3B, ENSG00000250282, BATF, CFAP263, SLC2A14, PAQR3, RN7SKP31, SLC7A6OS, MIMS1, KCTD5, HYI, SLC5A6, UQCRH, SNORD71, CTBP2,
PGGHG, ABRAXAS1, VILL, TNFSF9, FOLR2, ENSG00000256237, PTRH2, ENSG00000279883, LY86, ASCL1, COL16A1, GPR176-DT, AC091231.1, ENSG00000273106, CHTOP, MTND2P23, ENSG00000270132, ENSG00000229204, CLEC2A, IPO7, IARS1, ANP32E, GULP1, LINC00837, PDIA6,
ABHD2, LINC02742, RNU5F-2P, TARS2, AC122683.1, MC5R, ACACB, AL807752.2, PINK1, CWC25, TOP1MT, KBTBD8, AC135178.4, UNC5B, TMPRSS9, BX323046.1, ADGRE5, TUBG2, FBXW7, SBNO1, RPS6KB1, TFEB, HSH2D, COLGALT1, CCDC18,
AL161729.1, NLRP12, ACER3, CH25H, SNORD14B, MRPS17, FBRS, SLC11A2, REXO5, KIAA1549, GPAT2P2, ENSG00000273137, ADAMTSL3, MNMIP1, NAE1, DNAAF5, FTO, ACSF2, FNTA, ENSG00000119812, FSTL1, TAX1BP3, CCDC34, ZDHHC8, SCX,
HES7, KRTAP3-1, MYO6, CENPK, AP000894.4, TDRKH-AS1, MAP3K4, PTCD1, ENSG00000242507, FZD4, NAT14, B3GNT8, ENSG00000214428, DEPDC1B, ENSG00000275871, SNRNP200, TOR1AIP2, IFIT3, XYLB, PROC, LOC100422188, MTMR14, RAB3IL1, ENSG00000230061, MIR548H2,
SLC67A1, DIPK1B, P2RX2, TP73, MAL2, ARMS2, CFAP99, ENSG00000279283, ENSG00000253981, ENSG00000280155, TBKBP1, APOB, SH3GL1, ATG4A, AC016257.1, NECTIN3, SCIRT, LRRC17, HIBCH, DPYSL5, HMGN3, TSKU, NR2F6, ENSG00000269680, KIF20A,
LINC02453, MARCKSL1, CTPS1, LHFPL5, GPRC5B, CAD, ICAM4, CCDC121, NSD1, MIR3663, DPY19L2P3, ZBTB44-DT, H3C13, BRF1, LOC124900339, ENSG00000269476, DNAJC27, BCL10, PIGL, TCAP, MMRN2, ENSG00000278992, LY6H, CHD1L, STK31,
SNX1, GLRX2, NALF2, ATP8B1, AL360012.1, NDUFAF1, AC137579.2, MST1L, ENSG00000271013, CLPTM1L, EFL1, IL12A, LIMK2, ENSG00000268186, TRIM65, MT-TA, ZNF683, GLDC, SNHG32, CCNG1, ATAD3A, RN7SL679P, ENSG00000279803, MORC3, GTF2A1,
TMEM67, LSM7, PRPF19, LINC01562, JAM2, LANCL2, OR51C4P, LOC124904695, UNC13D, AL022323.2, ANKRD55-AS1, LINC02652, TMEM132E-DT, C10orf88B, TRGV1, SLC31A1, WDR6, ULBP3, ACADL, MRPS15, AC084357.2, ENSG00000232044, NEK10, GSDMD, ENSG00000253669,
PLEKHA5, ENSG00000224093, RNASEK, RN7SL1, XRCC3, WHAMM, BTBD3, SNX19, ENSG00000272752, ENSG00000235151, SMC5, ZNF236, AC005614.1, ZBED3-AS1, NPSR1-AS1, DLGAP4-AS1, NECAP2, FNIP1, SIX4, HNMT, EGFR, SRRM2, ENSG00000230428, SNHG29, TH,
BCL2A1, ENSG00000283257, RALB, ENSG00000232830, TAPT1, CAND2, ATP1B2, RNU6-709P, TMC4, MRPL20, ZNF502, ENSG00000236021, TRPC7, ENSG00000275944, LINC02098, ATP1B1, ZBTB2, EHD4, SUPT16H, MTIF3, LINC00229, ENSG00000259132, CEBPZ, SPATA17, SFI1,
TNRC18, ABR, ENSG00000233246, RNF44, INPP4A, VGF, GPN2, ARID5B, LGR5, URAHP, UQCRQ, PAG1, UBL7, LURAP1L-AS1, TMEM106A, ARMC2, NSD2, GTSF1, ZBTB20-AS4, KCNMA1, DUSP22, CTC1, AC078852.2, L3HYPDH, HEBP1,
AC012363.1, ENSG00000273961, TNFRSF14, RPL23AP34, CXCL2, POLR1HASP, TOR2A, EIF2B1, AL592211.1, RPL13, VPS37D, RDH5, DUS1L, ENSG00000282501, ZNF2, PDZD2, NENF, CXXC4-AS1, POLRMTP1, OAS1, PTDSS2, ENHO, GFPT1, AL157871.5, ELOVL7,
FAM228B, GCSH, GLYCTK, DCAF13, PRKAA2, ENSG00000266824, AC021549.1, ZHX1-C8orf76, SETD9, CHCHD5, FAM171A2, ENSG00000256500, TMEM269, PARS2, RANBP17, YPEL2, AC004870.4, ENOX2, AC009970.1, TEAD1, ASPH, ENSG00000233868, MT-TT, AP001062.3, ARHGEF37,
ENSG00000270344, IER2, HMGN1P6, UVSSA, CGREF1, CD47, LRRN4, TMC6, PEBP1, LPGAT1, LRCH4, COPB1, AP4S1, LOC101927793, C1QBP, DOLPP1, CCNJL, SURF4, LRRC63, MTHFD2L, SPMIP1, MRPS11, AC018521.7, IP6K2, ZBTB37,
FSAF1, EPDR1, HGSNAT, AC022211.3, DZIP3, CKAP5, AC093627.7, AC011840.3, ANO9, ZNF778-DT, ENSG00000226386, LINC01235, ZNF551, ENSG00000235371, TRIM50, MRI1, RASGEF1B, GLOD5, ELF2, ENSG00000272994, ARMC5, ELMO3, ENSG00000269961, ZNF236-DT, RPL23AP79,
PAPSS1, ENSG00000256566, H3-3B, AL139246.5, ADGRF3, FASTKD1, LINC02032, ASB13, HSD17B1-AS1, CEP19, SCFD1, OPN3, TIMMDC1, AC005632.3, CEACAM21, AGPAT1, LACTB, ASNS, SMIM13, AC015936.2, KCNH4, HDAC11-AS1, KLHL29, ABHD1, SLIRP,
ENSG00000278144, ENSG00000223546, AC104662.2, ZNF527, TPI1, AL353771.1, TTC28, VIPR2, MED25, PLPPR3, SPMIP10, MARCHF7, DNAJC25, MRPL55, GLYATL1-AS1, BMP8B, POP4, UBE2C, ENSG00000262481, ENSG00000257683, EBPL, APTX, HNF1A, AL031848.1, CCDC120,
ENSG00000272677, SUGT1-DT, FAM131C, FAM120B, IFT88, KCNN2, MRPS16, PRPH, MS4A10, JMJD1C-AS1, RASA1, GDF15, TSN, USP38, PRKRIP1, CCDC167, CCDC110, ZNF844, IFT46, RASL10B, KIF26B, AC027801.1, RNU1-134P, MIR23A, MMP26,
ZNF730, ITPRIPL2, RSBN1L, NELL2, ELMO1, AC092120.1, ENSG00000253582, CACUL1, NRP1, DDIT4, SMIM10L2B, MRPL58, ZNF221, Z82214.1, PKN3, AC025280.2, INHA, USP28, UBE2W, UBE2D4, NODAL, TRPV2, ANXA13, ENSG00000275630, ENSG00000237004,
ROBO2, ZNF688, DBI, ITGA2B, MAPK14, RTTN, HSD11B1L, MIR4466, FLNA, C10orf53, FECH, SCDAL, TXNRD3

Factor: TFAP4 (transcription factor AP-4)
